Meester-Loeys syndrome
Rattus norvegicus, Rat Genome Database disease ontology annotations

A syndrome characterized by early-onset aortic aneurysm and dissection in hemizygous males and variable presentation from unaffected to fatal aortic dissection in heterozygous females, as well as facial dysmorphism, connective tissue anomalies, and features of Loeys-Dietz syndrome that has material basis in mutation in BGN on chromosome Xq28.

Identifier: DOID:0111861
Synonyms: MRLS
Parent terms: is a X-linked monogenic disease; is a syndrome
Evidence codes: ISO sequence orthology

Genes annotated directly (1):
- Bgn (biglycan): ISO from OMIM; ISO from ClinVar PMID:17502576
